# Ravn virus - Ravn, Kenya, 1987 VP40 (gene: VP40)

Organism: Homo sapiens
Source: Enrichr library Virus-Host PPI P-HIPSTer 2020
Set type: human proteins that interact, or are predicted to interact, with a virus or viral protein
Resource: http://phipster.org/

Genes (9):
GRB2, SFN, SRC, YWHAB, YWHAE, YWHAG, YWHAH, YWHAQ, YWHAZ
